microRNA set: AC016700.5
Species: Homo sapiens
Database: miEAA, NPInter mature

microRNAs (13):
- hsa-miR-106a-3p
- hsa-miR-149-3p
- hsa-miR-181b-3p
- hsa-miR-30b-3p
- hsa-miR-30d-3p
- hsa-miR-30e-3p
- hsa-miR-328-3p
- hsa-miR-331-3p
- hsa-miR-34a-3p
- hsa-miR-34c-5p
- hsa-miR-4262
- hsa-miR-449a
- hsa-miR-449b-3p
